Organism: Homo sapiens
Source: DisGeNET, all sources
Class: Disease or Syndrome

Score 0.3 or more (1):
- SDHB (succinate dehydrogenase complex iron sulfur subunit B)

Score below 0.1, mostly text-mined (7):
SDHA, SDHD, SARDH, SORD, SDS, ISCA2, SDHAF1

Disease: Succinate-coenzyme Q reductase deficiency
UMLS: C0342777
